Transcription factor: BARX2 (BARX homeobox 2)
Species: Homo sapiens
Database: ChEA3 tissue library, fibroblast
Content: genes co-expressed with the factor in samples of this tissue

Co-expressed genes (300):
IGHVII-20-3 SLC4A5 AC010886.2 IL40 TINCR USHBP1 PNPLA1 ANOS2P WDR17 GOLGA6L22 MAK ITGAD FCRL1 SHISAL2A CTB-1048E9.7 RPS3AP40 SEPTIN12 FTLP10 VMAC TEX13C DNAAF6 IL2RA AIM2 RP11-713H12.1 SULT1C4
DUOX1 AC009961.2 CHRNA7 ZBTB8A AMD1P4 DRAXIN RP5-1198O20.5 GALR1 RPL23AP21 RP11-555K12.1 ACACB GAPDHP66 RP11-7G12.1 MED15P9 ADGRG4 C8orf74 ZNF583 SYNE4 TMEM134 CATSPERB RPS6KA3 DIP2A MISO1 AC007969.5 TRIT1
AC069542.1 RP11-266L9.1 CA6 TF CEP250 RP11-515E23.1 LRG1 IFNLR1 IGHVII-23-1 UBE2Q2P2 CEP19 CPAMD8 RPL7P41 ZC3H12D RILPL2 MCCC2 NFAM1 DRC7 FCRL2 CCDC158 PRR13P5 ZNHIT3 CRX CYP2B7P MRPS33
GLB1L2 WHAMM MRPS17P1 ZNF554 LY9 ATP1A2 PIGR RP11-548H18.2 AC005086.2 RTN3P1 HNRNPA1P3 AC016691.2 PXYLP1 SCML4 FN3K CTB-134H23.3 SPACA9 GTF2IP11 SLC26A8 RTBDN RP11-231P20.2 KRT42P CATSPERG FCAR DOC2B
SMIM11B CXCR2 DHODH DNAJC5G AC093826.1 TMPRSS2 STAP2 AC005281.1 TMEM91 UNC13C RNF222 TPT1P6 CARF KLK11 HMGB1P8 SANBR TMEM210 CTC-454I21.3 AL354828.1 GYG2 NCR1 CH17-60O17.11 IGHVII-44-2D MTND1P10 TFR2
PLIN5 RP5-961K14.2 ZSWIM7 LRMDA TERB1 WDR93 HPSE CATIP TRPM8 DSTYK ARHGAP42P4 AC073657.1 RSPH10B2 CTB-159G17.3 DNAH2 CD22 ABHD1 CD209 RSPH10B CLEC3A PDE4C SPACA6 FRMD4B APOBEC3D SHROOM4
ZNF793 SPATA21 OLA1P2 ZNF721 FBXW10 LRRC57 AL691477.1 A2ML1 AC007347.1 AL645728.1 SPN ODCP MTCO1P25 GSDMA VAV1 FAM9C OVOS2P RGR ATP6V0D2 SV2C CYP4B1 TCERG1L TM4SF19 PKD2L2 INGX
ACSM3 NPIPA2 RP11-492D6.3 MISP RP11-307A17.2 PYGM SERHL2 MYL10 KIF6 AC004953.1 PPP5D1P GNPTG FTLP3 STMND1 ZKSCAN3 RP5-1174J21.1 FAR2P3 DIRAS2 ACSL6 CLEC7A RINL PPM1K SLC36A3 ATP1A4 AL354828.2
KLK10 NPM1P40 RP11-551L14.4 ZNG1F SLC16A12 CEACAM1 TMEM105 PRRG4 WHAMMP2 SULT2B1 NOTO RP3-499B10.3 MTND5P10 ZNF283 GUSBP3 RP1-217P22.2 GSDMB Z97634.3 NEUROD2 SLC25A4 ZIM3 SGK3 SCAI ANKRD36BP2 PRDM5
EFCAB10 CTC-281F24.3 GFI1B B3GNT4 DDX50P1 MAPK13 TMEM231 MTCO1P22 TM2D1 TBC1D30 DCDC1 AL353898.1 DNAJC7 CYTH4 TSGA13 AC090154.1 ZNF713 BNIP3P28 AGBL4 ZNF843 CFAP92 MS4A7 FAM227A ZNF665 ATP6V0A2
DPH1 MACROH2A1 ARL11 CYP27C1 FLACC1 RP11-627K11.1 GMFG FLCN CMBL ZNF157 TMPRSS11BNL IGHVII-30-43 ZNF530 KRTAP9-6 SLC1A6 SLC52A1 MTCO1P2 LUC7L C6orf163 DCD CD28 SNX29P2 STRC PGCKA1 TNFRSF9
NSRP1 PTCHD1 AC006509.7 NME9 MLXIPL AC012454.4 SLC51A IKZF3 RP5-1000K24.2 FPR2 ZNF737 FTLP6 ZNF716 LINC02210 CARD14 RP11-44F14.1 NCMAP SUN3 DYNC2LI1 DSG3 IGSF6 RSU1P2 RP11-1348G14.1 CA5A RIC3
